Organism: Homo sapiens
Source: miEAA, miRBase Seed family mature

microRNAs (1):
hsa-miR-6772-3p

microRNA set: UGCUCCU
